Disease: congenital muscular dystrophy-dystroglycanopathy type A12
Species: Homo sapiens
Database: Rat Genome Database disease ontology annotations
Description: A congenital muscular dystrophy-dystroglycanopathy type A that has material basis in homozygous or compound heterozygous mutation in POMK on 8p11.21.
Identifier: DOID:0111235
Synonyms: congenital muscular dystrophy-dystroglycanopathy with brain and eye anomalies type A12; MDDGA12; muscular dystrophy-dystroglycanopathy (congenital with brain and eye anomalies), type A, 12; Walker-Warburg syndrome or muscle-eye-brain disease, POMK-related
Parent terms: is a congenital muscular dystrophy-dystroglycanopathy type A
Evidence codes: IAGP association of genotype and phenotype

Genes annotated directly (2):
- POMK (protein O-mannose kinase): IAGP from ClinVar; IAGP from OMIM; IAGP from ClinVar PMID:23519211; 4 more
- CACNB1 (calcium voltage-gated channel auxiliary subunit beta 1): IAGP from ClinVar PMID:25741868
